# SP4 (Sp4 transcription factor)

Organism: Homo sapiens
Source: ChEA3 tissue library, colon
Content: genes co-expressed with the factor in samples of this tissue

Co-expressed genes (300):
USP37, CEP97, CEP78, NEU3, NUP155, ATAD5, RAPGEF6, CCSAP, RIF1, GAPVD1, FANCM, ZNF594, RTKN2, ICE1, MIS18BP1, DCP2, BRIP1, ZNF286A, FIRRM, PIKFYVE, DHX57, FZD3, ZMYM1, NEDD1, TRIM33,
MCM8, MATR3, ZNF17, FANCB, ALS2, MPHOSPH9, CNOT7, TUT4, NUP43, ANAPC1, ZNF451, KNL1, THAP5, ZRANB3, PSIP1, RFC1, ZNF280C, TTC21B, TMED8, HBS1L, DHX8, ZBTB35, CEP128, ZNF680, OSBPL8,
CENPE, NIN, CEP120, EXOC5, TRIM59, CEP152, CEP57L1, AQR, CCP110, G2E3, NUP205, COA1, FANCD2, ZNF695, SLF1, TOPBP1, CLASP2, SPAST, RNGTT, TRIM23, RICTOR, STYX, KIF3A, ZNF510, SMARCAD1,
PCNX4, ASPM, PAXIP1, PHIP, ZNF12, FAM204A, CAND1, ZNF121, ADAM17, ZNF107, SCLT1, PMS2, ZNF776, ZZZ3, KIF18A, UBA6, RBAK, SGO2, SUZ12, BCAS3, RO60, SLC9A7, ESCO2, RBM27, DZIP3,
AFG2A, BRD7, MAP3K4, NKAPD1, WDCP, KBTBD7, NUP160, PCNX1, CPSF2, KIF14, BLM, DNA2, TOP2A, BBX, DCLRE1A, ICE2, MSANTD4, BARD1, DDX52, TNPO1, TEX10, MALT1, CEP192, TRIM37, HAUS6,
INTS2, LRRC58, UBR1, SRPK2, WDR5B, RPS6KB1, ATR, ALKBH8, MGA, CCDC77, ELP2, CHEK1, PCM1, VIRMA, PHTF2, CENPI, ZGRF1, MATCAP2, SMCHD1, CEP295, POLA1, SMAD5, CHML, TTL, MTF2,
LMBR1, WDHD1, CDC27, NUP35, MYCBP2, ZCCHC4, CEP57, DHX40, NAA25, VMA21, NUP133, UTP20, ZNF770, MSH6, GPR155, SLF2, RC3H2, MASTL, NOC3L, CKAP5, SCML2, TFAM, CDCA2, GSTCD, MTPAP,
KIAA1143, ZNF484, NCBP1, RAB3GAP2, PLEKHA8, EDRF1, SUV39H2, BDP1, CCDC138, ZFYVE16, ARL5A, WDR36, PHF14, MOB1B, ACTR3B, ZKSCAN5, WRN, RUFY2, FYTTD1, CDCA7L, UBE2W, PTCD3, SP3, GDAP1, AUNIP,
PHF6, WDR41, RLIM, HELLS, TXNRD3, METTL16, ZBTB41, BTF3L4, BRCA2, RANBP2, PDS5A, RADX, ALMS1, FER, NBAS, NEMP1, HEATR6, VPS41, ZNF236, XPO1, KIF20B, TMEM170B, DUXAP9, CCDC15, LANCL1,
DIS3, MCM10, KIF11, DCAF16, ZNF714, GMPS, ZNF398, RSRC1, KICS2, SOCS7, USP1, SRRD, SEMA4F, CENPF, EEF1AKMT2, GNPDA2, ZNF639, TPR, GTF3C3, RPGRIP1L, HSPA4L, ABI2, CEP76, ARL13B, TASOR2,
GRHL1, MCM9, TMTC3, ADAM22, NUP98, PTPN4, ERCC6L2, CHD6, ASCC3, AHCTF1, FAM217B, ZNF815P, BUB1, MBLAC2, ZNF616, LSM11, NUF2, MARCHF7, TTK, ATM, SNRNP48, DDX10, GTPBP10, PLK4, ZNF780B,
SMU1, NEK2, ZNF416, SMC4, SKP2, RNF169, MAP3K7, NCAPD3, TMPO, CEP135, PCMTD2, H2AC20, AGTPBP1, PPAT, WDR72, DSTYK, U2SURP, NSD1, TMEM64, WASHC4, KRR1, WDR19, GPAM, PPP6R3, RBL1
